Organism: Mus musculus
Source: Alliance of Genome Resources disease annotations
Evidence codes: IEA electronic annotation

Associated genes (1):
- Col6a3 (collagen, type VI, alpha 3): implicated via orthology, IEA based on COL6A3 (Hsa)

Disease: dystonia 27
A segmental dystonia characterized by autosomal recessive inheritance of segmental isolated dystonia mainly affecting the craniocervical region and upper limbs with onset in the first 2 decades of life that has material basis in autosomal recessive inheritance of compound heterozygous mutation in the collagen type VI alpha-3 gene on chromosome 2q37.
Identifier: DOID:0090050
Synonyms: AUTOSOMAL RECESSIVE DISTAL HEREDITARY MOTOR NEUROPATHY; DYT27
Parent terms: is a autosomal recessive disease; is a segmental dystonia; is a Collagen VI-related Myopathy
